Cell type: Tissue resident memory T(TRM) cell, Spleen
Species: Mus musculus
Database: CellMarker 2.0
Papers: Immunity to Respiratory Infection Is Reinforced Through Early Proliferation of Lymphoid T RM Cells and Prompt Arrival of Effector CD8 T Cells in the Lungs. Frontiers in immunology 2019 (PMID 31258537)
Tissue: Spleen
Condition: normal

Marker genes (2):
- Cd69 (CD69 antigen): experiment (PMID 31258537)
- Itgae (integrin alpha E, epithelial-associated): reported as CD103; experiment (PMID 31258537)
